Kinase: CDC42BPA (CDC42 binding protein kinase alpha)
Organism: Homo sapiens
Source: KEA3, PhosphoSitePlus 2021 library
Content: substrates from PhosphoSitePlus

Substrates (2):
CDC42BPA, MYL9
